Curated gene-disease associations, Comparative Toxicogenomics Database
Organism: Homo sapiens

Osteogenesis imperfecta, type 2A: COL1A1 (OMIM 166210); COL1A2 (OMIM 166210)
Osteogenesis imperfecta, type 3: COL1A1 (OMIM 259420); COL1A2 (OMIM 259420)
Osteogenesis imperfecta, type 6: SERPINF1 (OMIM 613982)
Osteogenesis imperfecta, type VIII: P3H1 (OMIM 610915)
Osteoglophonic dwarfism: FGFR1 (OMIM 166250)
Osteolysis hereditary multicentric: MMP2 (PMID 17400654)
Osteomalacia: MEPE (PMID 11414762)
Osteonecrosis: MMP2 (PMID 19070762)
Osteopathia striata cranial sclerosis: AMER1 (PMID 19079258)
Osteopetrosis: CLCN7 (OMIM 166600); FERMT3 (PMID 18278053); TNFSF11 (PMID 17632511)
Osteopetrosis autosomal dominant type 1: LRP5 (OMIM 607634)
Osteopetrosis with renal tubular acidosis: CA2 (OMIM 259730)
Osteopetrosis, Autosomal Recessive 1: TCIRG1 (OMIM 259700)
Osteopetrosis, Autosomal Recessive 4: CLCN7 (OMIM 611490)
Osteopetrosis, Autosomal Recessive 5: OSTM1 (OMIM 259720)
Osteopetrosis, Autosomal Recessive 6: PLEKHM1 (OMIM 611497)
Osteopetrosis, Autosomal Recessive 7: TNFRSF11A (OMIM 612301)
Osteoporosis-pseudoglioma syndrome: LRP5 (PMID 18825883)
Osteosclerosis: LTBP3 (PMID 11790802, 12379497); TBCE (PMID 12389028)
Otitis Media: A2ML1 (PMID 26121085)
Oto-Palato-digital syndrome type 1: FLNA (PMID 12612583, 15940695, 16596676); OFD1 (PMID 16783569)
Oto-palato-digital syndrome, type 2: FLNA (PMID 12612583, 15378534)
Otofaciocervical Syndrome: EYA1 (OMIM 166780); PAX1 (OMIM 615560)
Ototoxicity: SIRT3 (PMID 36800006)
Ovarian Diseases: CGA (PMID 20146381); TRPM2 (PMID 39952379); CYP19A1 (PMID 11985600)
Ovarian Dysgenesis 2: BMP15 (OMIM 300510)
Ovarian Hyperstimulation Syndrome: FSHR (OMIM 608115)
Overweight: LEPR (PMID 23038009)
PAGET DISEASE OF BONE 5, JUVENILE-ONSET: TNFRSF11B (OMIM 239000)
PALMOPLANTAR CARCINOMA, MULTIPLE SELF-HEALING: NLRP1 (OMIM 615225)
PALMOPLANTAR KERATODERMA AND WOOLLY HAIR: KANK2 (OMIM 616099)
PALMOPLANTAR KERATODERMA, NAGASHIMA TYPE: SERPINB7 (OMIM 615598)
PALMOPLANTAR KERATODERMA, NONEPIDERMOLYTIC, FOCAL 1: KRT16 (OMIM 613000)
PALMOPLANTAR KERATODERMA, NONEPIDERMOLYTIC, FOCAL 2: TRPV3 (OMIM 616400)
PALMOPLANTAR KERATODERMA, NONEPIDERMOLYTIC, FOCAL OR DIFFUSE: KRT6C (OMIM 615735)
PANCREATIC LIPASE DEFICIENCY: PNLIP (OMIM 614338)
PARKINSON DISEASE 1, AUTOSOMAL DOMINANT: SNCA (OMIM 168601)
PARKINSON DISEASE 14, AUTOSOMAL RECESSIVE: PLA2G6 (OMIM 612953)
PARKINSON DISEASE 17: VPS35 (OMIM 614203)
PARKINSON DISEASE 18, AUTOSOMAL DOMINANT, SUSCEPTIBILITY TO: EIF4G1 (OMIM 614251)
